GO term: meiotic mismatch repair
Species: Bos taurus
Database: Gene Ontology annotations
Description: A system for the identification and correction of base-base mismatches, small insertion-deletion loops, and regions of heterology that are present in duplex DNA formed with strands from two recombining molecules. Correction of the mismatch can result in non-Mendelian segregation of alleles following meiosis.
Identifier: GO:0000710
Parent terms: is a mismatch repair; is a meiosis I cell cycle process
Aspect: biological process
Evidence codes: IEA electronic annotation

Genes annotated directly (2):
- PMS2 (PMS1 homolog 2, mismatch repair system component): involved in, IEA
- MLH1 (mutL homolog 1): involved in, IEA
